Organism: Homo sapiens
Source: Harmonizome dataset HMDB Metabolites of Enzymes
Set type: metabolite
Association: protein-metabolite associations by manual literature curation
Measurement: association by literature curation

Genes (34):
- APOA1 (apolipoprotein A1)
- APOA4 (apolipoprotein A4)
- APOA5 (apolipoprotein A5)
- APOB (apolipoprotein B)
- APOC3 (apolipoprotein C3)
- APOE (apolipoprotein E)
- CD36 (CD36 molecule (CD36 blood group))
- CEL (carboxyl ester lipase)
- CES1 (carboxylesterase 1)
- CETP (cholesteryl ester transfer protein)
- CPT1A (carnitine palmitoyltransferase 1A)
- CPT1B (carnitine palmitoyltransferase 1B)
- CPT2 (carnitine palmitoyltransferase 2)
- DGAT1 (diacylglycerol O-acyltransferase 1)
- DGAT2 (diacylglycerol O-acyltransferase 2)
- LIPA (lipase A, lysosomal acid type)
- LIPC (lipase C, hepatic type)
- LIPE (lipase E, hormone sensitive type)
- LIPF (lipase F, gastric type)
- LIPG (lipase G, endothelial type)
- LPL (lipoprotein lipase)
- MGLL (monoglyceride lipase)
- MOGAT1 (monoacylglycerol O-acyltransferase 1)
- MOGAT2 (monoacylglycerol O-acyltransferase 2)
- MOGAT3 (monoacylglycerol O-acyltransferase 3)
- MTTP (microsomal triglyceride transfer protein)
- P4HB (prolyl 4-hydroxylase subunit beta)
- PLB1 (phospholipase B1)
- PNLIP (pancreatic lipase)
- PNLIPRP1 (pancreatic lipase related protein 1)
- PNLIPRP2 (pancreatic lipase related protein 2 (gene/pseudogene))
- PNPLA3 (patatin like domain 3, 1-acylglycerol-3-phosphate O-acyltransferase)
- PNPLA4 (patatin like domain 4, phospholipase and triacylglycerol lipase)
- SLC27A1 (solute carrier family 27 member 1)

Gene set: TG(20:1(11Z)/20:1(11Z)/24:1(15Z))
Link: http://www.hmdb.ca/metabolites/HMDB50512
